fbxo3
Homo sapiens, Harmonizome dataset GeneRIF Biological Term Annotations

F-box protein 3. This gene encodes a member of the F-box protein family which is characterized by an approximately 40 amino acid motif, the F-box. The F-box proteins constitute one of the four subunits of the ubiquitin protein ligase complex called SCFs (SKP1-cullin-F-box), which function in phosphorylation-dependent ubiquitination. The F-box proteins are divided into 3 classes: Fbws containing WD-40 domains, Fbls containing leucine-rich repeats, and Fbxs containing either different protein-protein interaction modules or no recognizable motifs. The protein encoded by this gene belongs to the Fbxs class. Alternative splicing of this gene generates 2 transcript variants diverging at the 3' end. [provided by RefSeq, Jul 2008] (NCBI Entrez Gene Database, 26273)

Set type: biological term
Association: gene-biological term associations from literature-supported statements describing functions of genes
Measurement: association by literature curation

Genes (3):
- PML (PML nuclear body scaffold)
- GTF2H1 (general transcription factor IIH subunit 1)
- FBXO3 (F-box protein 3)
